Interneuron, Hippocampus
Mus musculus, CellMarker 2.0

Cell Ontology: CL:0000099
Papers: Sublayer- and cell-type-specific neurodegenerative transcriptional trajectories in hippocampal sclerosis. Cell reports 2021 (PMID 34107264)
Tissue: Hippocampus
Condition: normal

Marker genes (3):
- Sst (somatostatin): experiment (PMID 34107264)
- Kit (Kit proto-oncogene receptor tyrosine kinase): experiment (PMID 34107264)
- Vip (vasoactive intestinal polypeptide): experiment (PMID 34107264)
